# muscle cell of abdominal 3 lateral transverse muscle 4

Organism: Drosophila melanogaster
Source: FlyBase phenotype annotations (phenotypic class, or the anatomical structure affected)

Any muscle cell (FBbt:00005074) that is part of some abdominal 3 lateral transverse muscle 4 (FBbt:00058582).

Genes whose perturbation gives this phenotype (2):
- numb (numb): numb<1> PMID:9428422
- Dr (Drop): Dr<Δ68> PMID:9486795

Identifier: FBbt:00000769
Synonyms: A3 LT4 cell
Parent terms: is a muscle cell of A1-7 lateral transverse muscle 4; is a abdominal 3 lateral transverse muscle cell; part of abdominal 3 lateral transverse muscle 4
